Organism: Homo sapiens
Source: Harmonizome dataset GO Biological Process Annotations 2023
Set type: biological process
Association: gene-biological process associations from curated gene annotations
Measurement: association by literature curation

Genes (37):
ADIPOQ AKT1 AKT2 APLP2 APPL1 ARPP19 C1QTNF12 CAPN10 CLTCL1 CREBL2 ENPP1 ERFE FGF19 FGF21 GRB10 GSK3A IGF1 INS INSR IRS1 IRS2 ITLN1 LEP OCLN OSBPL8
PEA15 PID1 PIK3R1 PLA2G1B PRKAG2 PRKCI PTH PTPN11 RHOQ RTN2 SELENOS SORBS1

Gene set: regulation of glucose import
Any process that modulates the frequency, rate or extent of the import of the hexose monosaccharide glucose into a cell or organelle. (Gene Ontology, GO_0046324)
Link: http://amigo.geneontology.org/amigo/term/GO_0046324
